Compound: FARAMPATOR
Species: Homo sapiens
Database: Probes & Drugs

Targets (4):
- GRIA1 (glutamate ionotropic receptor AMPA type subunit 1): positive allosteric modulator; drug target
- GRIA2 (glutamate ionotropic receptor AMPA type subunit 2): positive allosteric modulator; drug target
- GRIA3 (glutamate ionotropic receptor AMPA type subunit 3): biochemical pActivity 4.85
- GRIA4 (glutamate ionotropic receptor AMPA type subunit 4): biochemical pActivity 4.85
